Organism: Homo sapiens
Source: Gene Ontology annotations
Aspect: biological process
Evidence codes: IBA biological aspect of ancestor; IDA direct assay; IEA electronic annotation; IMP mutant phenotype; ISS sequence or structural similarity; TAS traceable author statement

Genes annotated directly (17):
- CLEC6A (C-type lectin domain containing 6A): involved in, ISS; IEA
- DCD (dermcidin): involved in, IMP in interaction with taxon 5476 PMID:11694882
- DEFA4 (defensin alpha 4): involved in, IDA in interaction with taxon 5476 PMID:2500436
- DEFB4A (defensin beta 4A): involved in, IDA PMID:30050988
- GPR15LG (G protein-coupled receptor 15 ligand): involved in, IDA PMID:25585381
- HAMP (hepcidin antimicrobial peptide): involved in, IDA in interaction with taxon 5061 PMID:11113131; IDA in interaction with taxon 5476 PMID:11113131; IDA in interaction with taxon 746128 PMID:11113131
- HRG (histidine rich glycoprotein): involved in, IDA in interaction with taxon 4909 PMID:18797515; IDA in interaction with taxon 5476 PMID:18797515; IDA in interaction with taxon 5478 PMID:18797515; IDA in interaction with taxon 5480 PMID:18797515
- HTN3 (histatin 3): involved in, IDA PMID:11083804; IDA PMID:11717389; IDA PMID:15485849; IDA PMID:22033918; 4 more
- LEAP2 (liver enriched antimicrobial peptide 2): involved in, IMP in interaction with taxon 4932 PMID:12493837
- NLRP10 (NLR family pyrin domain containing 10): involved in, ISS; IEA
- RNASE7 (ribonuclease A family member 7): involved in, IDA in interaction with taxon 5476 PMID:12244054; IBA
- RNASE8 (ribonuclease A family member 8): involved in, IBA
- S100A12 (S100 calcium binding protein A12): involved in, IDA PMID:11522286; TAS PMID:18443896
- S100A8 (S100 calcium binding protein A8): involved in, TAS PMID:22489132
- S100A9 (S100 calcium binding protein A9): involved in, TAS PMID:22489132
- TSLP (thymic stromal lymphopoietin): involved in, IDA PMID:24850429
- ZBP1 (Z-DNA binding protein 1): involved in, ISS

Genes annotated directly: involved in, IEA (6):
MPO, TGFB1, IL17RA, IL17RC, JAGN1, IL17A

Further genes annotated to more specific terms (28):
ANG, APP, ARG1, BCL10, CALCA, CAMP, CARD9, CLEC4A, CLEC4C, CLEC4D, CLEC4E, CLEC7A, CX3CR1, DEFB106A, DEFB114, DEFB119, DEFB136, ELANE, FAM3A, GAPDH, IL36RN, LTF, MYO1F, NPY, PLCG2,
RARRES2, TAC1, VIP

GO term: defense response to fungus
Reactions triggered in response to the presence of a fungus that act to protect the cell or organism.
Identifier: GO:0050832
Synonyms: defence response to fungi; defence response to fungus; defense response to fungi
Parent terms: is a defense response; is a response to fungus
Child terms with annotated genes: antifungal humoral response (12); antifungal innate immune response (20); neutrophil-mediated killing of fungus (3)
